# N-benzoyl-L-glutamate synthetase activity

Organism: Arabidopsis thaliana
Source: Gene Ontology annotations
Aspect: molecular function
Evidence codes: IDA direct assay

Catalysis of the reaction: benzoate + L-glutamate + ATP = N-benzoyl-L-glutamate + AMP + diphosphate + H+.

Genes annotated directly (1):
- PBS3 (Auxin-responsive GH3 family protein): enables, IDA PMID:19189963

Identifier: GO:0052626
Synonyms: benzoyl amino acid synthetase activity
Parent terms: is a acid-amino acid ligase activity
